Organism: Escherichia coli K-12
Source: Gene Ontology annotations
Aspect: molecular function
Evidence codes: EXP inferred from experiment; IBA biological aspect of ancestor; IDA direct assay; IEA electronic annotation

Genes annotated directly (1):
- coaD: enables, EXP PMID:10480925; IDA PMID:17873050; IEA; IBA

GO term: pantetheine-phosphate adenylyltransferase activity
Catalysis of the reaction: ATP + pantetheine 4'-phosphate = 3'-dephospho-CoA + diphosphate.
Identifier: GO:0004595
Synonyms: ATP:pantetheine-phosphate adenylyltransferase activity; phosphopantetheine adenylyltransferase activity
Parent terms: is a adenylyltransferase activity
